Organism: Homo sapiens
Source: Probes & Drugs

Targets (8):
- RORC (RAR related orphan receptor C): biochemical pActivity 5.25
- MGLL (monoglyceride lipase): biochemical pActivity 4.91
- ALDH1A1 (aldehyde dehydrogenase 1 family member A1): biochemical pActivity 5.45
- LMNA (lamin A/C): biochemical pActivity 5.4
- REP: biochemical pActivity 6.03
- FFP: biochemical pActivity 4.95
- HTT (huntingtin): biochemical pActivity 5.5
- FBXO3 (F-box protein 3): biochemical pActivity 4.8

Compound: Tetramethylthiuram monosulfide
